GO term: mRNA processing
Species: Candida tropicalis MYA-3404
Database: Gene Ontology annotations
Description: Any process involved in the conversion of a primary mRNA transcript into one or more mature mRNA(s) prior to translation into polypeptide.
Identifier: GO:0006397
Parent terms: is a RNA processing; is a mRNA metabolic process
Child terms with annotated genes: mRNA splicing, via spliceosome (7); 7-methylguanosine mRNA capping (3)
Aspect: biological process
Evidence codes: IEA electronic annotation

Genes annotated directly: acts upstream of or within, IEA (9):
CTRG_01416, CTRG_01273, CTRG_05384, CTRG_00454, DBR1, CGT1, GCR3, SSU72, IRE1

Further genes annotated to more specific terms (9):
- PRP45 (mRNA splicing protein)
- CTRG_03547 (U4/U6-U5 snRNP complex subunit)
- SMX4 (U4/U6-U5 snRNP complex subunit)
- CTRG_03240 (U2 snRNP complex subunit)
- CTRG_02267 (uncharacterized protein)
- CTRG_03551 (U2-type spliceosomal complex subunit)
- ABD1 (mRNA (guanine-N7)-methyltransferase)
- CET1 (polynucleotide 5'-phosphatase)
- PRP8 (U4/U6-U5 snRNP complex subunit)
